# muscle cell of lateral transverse muscle 4

Organism: Drosophila melanogaster
Source: Alliance of Genome Resources curated wild-type expression

Any muscle cell (FBbt:00005074) that is part of some lateral transverse muscle 4 (FBbt:00059146).

Genes expressed here (4):
- ara (araucan): (embryonic stage 15, immunohistochemistry) PMID:21811416
- Kr (Kruppel): (embryonic stage 15, immunohistochemistry) PMID:22200594
- Poxm (Pox meso): (embryonic stage 16, in situ reporter) PMID:17942482
- caup (caupolican): (embryonic stage 15, immunohistochemistry) PMID:21811416

Further genes annotated to more specific terms (4):
- ap (apterous)
- Con (Connectin)
- gsb-n (gooseberry-neuro)
- Ip6k (Inositol hexakisphosphate kinase)

Identifier: FBbt:00110271
Synonyms: LT4 muscle cell
Parent terms: is a lateral transverse muscle cell; part of lateral transverse muscle 4
Child terms with annotated genes: muscle cell of mesothoracic lateral transverse muscle 4 (1); muscle cell of metathoracic lateral transverse muscle 4 (1); muscle cell of A1-7 lateral transverse muscle 4 (5)
